Organism: Caenorhabditis elegans
Source: WormEnrichr library GO Molecular Function 2018
Set type: genes annotated to a Gene Ontology molecular function

Genes (32):
pars-2, prx-10, dars-1, mrpl-39, hars-1, yars-2, glp-4, sars-1, pars-1, ears-1, Y105E8A.20, iars-1, aars-1, ears-2, rars-2, wars-1, fars-3, tars-1, aars-2, gars-1, qars-1, yars-1, vars-1, cars-1, lars-2,
lars-1, rars-1, fars-1, sars-2, fars-2, iars-2, Y54E10A.6

Gene list: aminoacyl-tRNA ligase activity (GO:0004812)
